Organism: Bos taurus
Source: Gene Ontology annotations
Aspect: biological process
Evidence codes: IBA biological aspect of ancestor; IEA electronic annotation; ISS sequence or structural similarity

Genes annotated directly (5):
- ABCA12 (ATP binding cassette subfamily A member 12): involved in, IBA; IEA
- ABCA4 (ATP binding cassette subfamily A member 4): involved in, IEA; IBA
- MFSD2B (MFSD2 lysolipid transporter B, sphingolipid): involved in, IBA; IEA
- PLEKHA8 (pleckstrin homology domain containing A8): involved in, ISS; IEA
- SPART (spartin): involved in, ISS

Genes annotated directly: involved in, IEA (33):
ESYT2, SPNS1, A0ABI0NXU3, APOE, MTTP, ABCD3, SCP2, LOC616782, LOC515697, LOC505078, LOC512905, APOC3, LOC510193, LOC132345653, STARD3NL, APOA2, APOA1, SPNS2, SLCO2A1, PITPNA, APOLD1, TCAP, ESYT1, APOD, APOA4,
ESYT3, VPS51, APOA5, PITPNB, APOB, APOL6, FABP1, APOC2

Genes annotated directly: involved in, IBA (7):
- ABCA13 (ATP binding cassette subfamily A member 13)
- ABCA14 (ATP binding cassette subfamily A member 14)
- ABCA16 (ATP binding cassette subfamily A member 16)
- ABCA3 (ATP binding cassette subfamily A member 3)
- ABCA6 (ATP binding cassette subfamily A member 6)
- ABCA9 (ATP binding cassette subfamily A member 9)
- GM2A (ganglioside GM2 activator)

Further genes annotated to more specific terms (203):
CPT1B, ATP11B, PLSCR5, PITPNM3, PMP2, CASP6, VPS4A, ATP8B1, SCARB2, STAR, RELCH, CDC50B, PLA2G2C, ELSPBP1, GRAMD1C, SLC22A1, PLA2G2F, SLC51A, PRELID3B, ABCD2, PLSCR2, PLSCR3, CPTP, SLCO1C1, FABP7,
BSP3, DRD3, ABCB4, PITPNC1, STARD5, OC90, RBP1, PLEKHJ1, DRD4, SOAT2, OSBPL10, UCP3, SLC10A2, PRELID2, XKR4, OSBPL6, BLTP3B, INHBA, ABCD4, LOC540841, ATG9A, TPCN2, CD36, TTPA, UCP2,
ABCG5, PLA2G2E, SLC10A3, VMP1, SLC27A1, ATP11C, ABCA1, PLA2G5, ARL8B, SLC51B, FABP5, ABCC2, KCNQ1, ABCB11, ATP9B, WNK4, NPC2, SERINC3, ABCB1, PRELID1, CIDEB, CRABP2, SLC27A2, SLC2A1, ATP10B,
SERINC2, ATP9A, RFT1, SPX, VPS54, LEP, PLA2G2D3, NPC1, RILP, SLCO3A1, PLA2G3, OSBP, INS, CPT2, SLC22A8, VPS52, SLC66A2, PCTPC, LOC615045, ABCG1, PLSCR4, LOC536660, CRABP1, ANO3, ABCC11,
OSBPL1A, PLA2G12B, RBP4, STRA6, OSBPL3, VPS53, VDAC2, LOC112443425, LYN, PPARD, CLPTM1L, PROCA1, CERT1, CDC50C, LDLR, PRELID3A, PSAP, OSBPL5, OSBPL9, LOC100299268, LOC100847317, SAR1B, LOC521383, ATP8B4, PIP4K2A,
CDC50A, ARV1, RPS6KB1, ATG9B, SLC22A9, A0AAA9SJ06, LBP, FABP3, PLSCR1, FABP6, ATG2A, ABCA2, ACE, PLPPR4, RBP5, GLTPD2, ATP8A1, PHETA2, PTCH1, ABCG4, ATP10D, LOC101906939, SLC22A2, LIPG, ANO4,
STARD7, TRPC5, TSKU, PITPNM1, ATP8B2, ABCD1, SLC10A6, APOH, BSP1, PLA2G1B, PITPNM2, TMEM63B, PLA2G2D4, BSP5, CIDEC, NPC1L1, ATP10A, ABCA7, LOC507550, CIDEA, NOS2, SLCO4A1, LOC132345588, ATP8A2, GLTP,
OSBPL7, ATP11A, STARD4, SLC27A3, SCARB1, PDZD8, MFSD2A, FABP2, LOC518526, LOC613966, SLC22A7, XKR6, ABCA5, LOC516849, XKR7, FABP9, FABP12, ATP8B3, VAT1, LOC112441535, LOC507201, FABP4, DRD2, XKR8, SLC22A6,
SLC22A11, SLC43A3, OSBPL2

GO term: lipid transport
The directed movement of lipids into, out of or within a cell, or between cells, by means of some agent such as a transporter or pore. Lipids are compounds soluble in an organic solvent but not, or sparingly, in an aqueous solvent.
Identifier: GO:0006869
Parent terms: is a transport; part of lipid localization
Child terms with annotated genes: lipid transport involved in lipid storage (1); bile acid and bile salt transport (12); fatty acid transport (69); phospholipid transport (90); sterol transport (44); lipopolysaccharide transport (2); intracellular lipid transport (30); acylglycerol transport (3); lipid translocation (56); ceramide transport (12); glycolipid transport (4); isoprenoid transport (4); intermembrane lipid transfer (32); lipid export from cell (7); lipid import into cell (8); lipid hydroperoxide transport (2); lipid transport across blood-brain barrier (3)
